Organism: Homo sapiens
Source: MSigDB 2026.2.Hs, GO molecular function

Members (6):
- HADH (hydroxyacyl-CoA dehydrogenase)
- HADHA (hydroxyacyl-CoA dehydrogenase trifunctional multienzyme complex subunit alpha)
- EHHADH (enoyl-CoA hydratase and 3-hydroxyacyl CoA dehydrogenase)
- HSD17B10 (hydroxysteroid 17-beta dehydrogenase 10)
- HSD17B4 (hydroxysteroid 17-beta dehydrogenase 4)
- HADHB (hydroxyacyl-CoA dehydrogenase trifunctional multienzyme complex subunit beta)

Gene set: GOMF__3S_3_HYDROXYACYL_COA_DEHYDROGENASE_NADPLUS_ACTIVITY
(3S)-3-hydroxyacyl-CoA dehydrogenase (NAD+) activity
Exact source: GO:0003857
